exfoliation syndrome
Homo sapiens, Alliance of Genome Resources disease annotations

A phacogenic glaucoma that is characterized by open-angle glaucoma related to deposition of extracellular fibrillar material in anterior segment structures, which blocks aqueous fluid outflow, raises intraocular pressure, and leads to eventual optic nerve atrophy and visual field loss. Exfoliation syndrome has symptom progressive decreased vision, especially peripheral vision. Exfoliation syndrome is caused by age-related deposition of fibrillar material in anterior segment structures.

Identifier: DOID:13641
Synonyms: exfoliation glaucoma; exfoliation syndromes; Exfoliative Syndrome; exfoliative syndromes; Glaucoma Capsulare; LOXL1-RELATED CONDITION
Parent terms: is a phacogenic glaucoma; is a syndrome; is a iris disease
Evidence codes: IAGP association of genotype and phenotype; IEA electronic annotation; IEP expression pattern

Associated genes (13):
- ACVR1 (activin A receptor type 1): implicated, IAGP PMID:32641001
- APOE (apolipoprotein E): implicated, IAGP PMID:15939044
- CLU (clusterin): implicated, IAGP PMID:18806885; IAGP PMID:25057782; IAGP PMID:19182256 | marker, IEP PMID:16639006
- EDN1 (endothelin 1): marker, IEP PMID:15031170
- ELN (elastin): marker, IEP PMID:7777294
- GSTM1 (glutathione S-transferase mu 1): implicated, IAGP PMID:18334963
- GSTT1 (glutathione S-transferase theta 1): implicated, IAGP PMID:21151336 | marker, IEP PMID:18055805
- LOXL1 (lysyl oxidase like 1): implicated, IAGP; IAGP PMID:21320968; IAGP PMID:23378724; 4 more | marker, IEP PMID:21740868 | implicated via orthology, IEA based on Loxl1 (Mmu)
- LYST (lysosomal trafficking regulator): implicated via orthology, IEA based on Lyst (Mmu)
- PON1 (paraoxonase 1): marker, IEP PMID:19628957
- SOD2 (superoxide dismutase 2): marker, IEP PMID:18055805; IEP PMID:23805041
- STRA6 (signaling receptor and transporter of retinol STRA6): marker, IEP PMID:30986821
- TLR4 (toll like receptor 4): implicated, IAGP PMID:22831837

Shown not to apply (8):
- MMP9 (matrix metallopeptidase 9): not implicated, IAGP PMID:20808730
- MMP1 (matrix metallopeptidase 1): not implicated, IAGP PMID:20808730
- GSTM1 : not implicated, IAGP PMID:16020292
- LOXL1 : not implicated, IAGP PMID:23288989
- CLU : not implicated, IAGP PMID:19182256
- CAV1 (caveolin 1): not implicated, IAGP PMID:20835238
- OPTN (optineurin): not implicated, IAGP PMID:16020311
- GSTT1 : not implicated, IAGP PMID:16020292
